# GDPD5

Organism: Homo sapiens
Source: miEAA, miRTarBase mature

microRNAs (31):
hsa-miR-3617-3p, hsa-miR-3943, hsa-miR-6889-3p, hsa-miR-3619-5p, hsa-miR-1205, hsa-miR-922, hsa-miR-6760-5p, hsa-miR-214-3p, hsa-miR-652-3p, hsa-miR-4291, hsa-miR-6722-3p, hsa-miR-3173-5p, hsa-miR-146b-3p, hsa-miR-92a-3p, hsa-miR-6754-5p, hsa-miR-873-5p, hsa-miR-1286, hsa-miR-7976, hsa-let-7b-5p, hsa-miR-4683, hsa-miR-1909-3p, hsa-miR-4722-5p, hsa-miR-383-5p, hsa-miR-6836-5p, hsa-miR-188-3p,
hsa-miR-761, hsa-miR-874-3p, hsa-miR-6132, hsa-miR-4441, hsa-miR-4270, hsa-miR-6799-3p
